Organism: Mus musculus
Source: Alliance of Genome Resources curated wild-type expression
Aspect: anatomical structure

Genes expressed here (214):
- Atp5mc1: (TS21, RNA in situ)
- Olfml3: (TS21, RNA in situ)
- Gli3: (TS23, RNA in situ) PMID:33530552
- Rbp1: (TS21, RNA in situ)
- Sparc: (TS20, RNA in situ)
- Itga9: (TS21, RNA in situ)
- Ints10 (integrator complex subunit 10): (TS20, RNA in situ)
- Cyp4x1: (TS21, RNA in situ)
- Gas6: (TS20, RNA in situ)
- Rad23b: (TS20, RNA in situ)
- Col4a5: (TS20, RNA in situ)
- Niban1 (niban apoptosis regulator 1): (TS21, RNA in situ)
- Ttr: (TS21, RNA in situ); (TS21, RNA in situ) PMID:21491542
- Lama4 (laminin, alpha 4): (TS20, RNA in situ)
- Arpc1b: (TS21, RNA in situ)
- Ntrk3 (neurotrophic tyrosine kinase, receptor, type 3): (TS21, RNA in situ)
- Cnbp: (TS20, RNA in situ)
- Ddx47: (TS20, RNA in situ)
- Nfia: (TS21, RNA in situ)
- Lrrn4: (TS21, RNA in situ)
- Sox17 (SRY (sex determining region Y)-box 17): (TS21, RNA in situ)
- Ace2 (angiotensin converting enzyme 2): (TS21, RNA in situ)
- Farsb: (TS20, RNA in situ)
- Lrrc40: (TS20, RNA in situ)
- Pcnt: (TS20, RNA in situ) PMID:21491542; (TS20, RNA in situ)
- Tshz3: (TS21, RNA in situ)
- Mfap1b: (TS20, RNA in situ)
- Adam24: (TS20, RNA in situ)
- Synpo: (TS21, RNA in situ)
- Sfrp2: (TS21, RNA in situ) PMID:16700072
- Pid1: (TS21, RNA in situ)
- Bacc1: (TS21, RNA in situ)
- Tcn2: (TS21, RNA in situ) PMID:21491542; (TS21, RNA in situ)
- 4933409K07Rik (RIKEN cDNA 4933409K07 gene): (TS21, RNA in situ)
- Sh3bgrl: (TS20, RNA in situ)
- Tgm5: (TS21, RNA in situ)
- Gulp1: (TS21, RNA in situ)
- Mybpc1: (TS21, RNA in situ)
- Lims1: (TS20, RNA in situ)
- Cyp51 (cytochrome P450, family 51): (TS20, RNA in situ)
- 5830407P18Rik: (TS20, RNA in situ)
- Dzip1: (TS21, RNA in situ); (TS20, RNA in situ)
- Ctxn3: (TS21, RNA in situ); (TS21, RNA in situ) PMID:21491542
- Ltbp1 (latent transforming growth factor beta binding protein 1): (TS20, RNA in situ); (TS20, RNA in situ) PMID:21491542; 1 more
- Unc5cl: (TS21, RNA in situ); (TS21, RNA in situ) PMID:21491542
- Dnmt1: (TS22, RNA in situ)
- Edf1: (TS21, RNA in situ)
- Nr2f2: (TS21, RNA in situ); (TS20, immunohistochemistry) PMID:28818950
- Itih5: (TS21, RNA in situ)
- Canx: (TS21, RNA in situ)
- Psme3: (TS21, RNA in situ)
- Col6a1: (TS20, RNA in situ); (TS20, RNA in situ) PMID:17452023; 2 more
- Emilin1 (elastin microfibril interfacer 1): (TS21, RNA in situ)
- Efna1: (TS21, RNA in situ)
- Mfap2: (TS20, RNA in situ)
- Rps9: (TS21, RNA in situ)
- Cep83: (TS21, RNA in situ)
- Klhl4: (TS21, RNA in situ)
- Nusap1: (TS20, RNA in situ)
- Ccdc182: (TS20, RNA in situ); (TS21, RNA in situ)
- Hdlbp: (TS21, RNA in situ)
- Vcan: (TS20, RNA in situ) PMID:21491542; (TS20, RNA in situ)
- Col9a1: (TS20, RNA in situ); (TS21, RNA in situ); 1 more
- Dnm3os: (TS21, RNA in situ)
- Hapln1: (TS21, RNA in situ) PMID:21491542; (TS21, RNA in situ)
- Ppp1r3c: (TS21, RNA in situ)
- Mynn: (TS20, RNA in situ)
- Nuf2 (NUF2, NDC80 kinetochore complex component): (TS20, RNA in situ)
- Mfap4: (TS21, RNA in situ); (TS20, RNA in situ)
- Smarca5: (TS21, RNA in situ)
- Aldh1a2 (aldehyde dehydrogenase family 1, subfamily A2): (TS21, RNA in situ)
- Gata2: (TS21, RNA in situ) PMID:11804789
- Fgf15: (TS23, RNA in situ)
- Itga4: (TS21, RNA in situ); (TS21, RNA in situ) PMID:21491542
- Lgals1: (TS21, RNA in situ)
- Vldlr: (TS21, RNA in situ)
- Col3a1: (TS21, RNA in situ)
- Lamb1: (TS20, RNA in situ); (TS20, RNA in situ) PMID:17452023
- Gja1: (TS23, RNA in situ)
- Rspo1: (TS21, RNA in situ)
- Prickle2: (TS21, RNA in situ)
- Mfge8: (TS20, immunohistochemistry) PMID:10960788
- Gnb4: (TS21, RNA in situ)
- Ndufa11: (TS21, RNA in situ)
- Ywhab: (TS20, RNA in situ)
- Snrnp70: (TS20, RNA in situ)
- Ackr3: (TS21, RNA in situ)
- Greb1: (TS20, RNA in situ) PMID:21491542; (TS20, RNA in situ)
- Kpna2: (TS20, RNA in situ)
- Phlda2 (pleckstrin homology like domain, family A, member 2): (TS21, RNA in situ)
- Actc1: (TS21, RNA in situ)
- Tmem147: (TS21, RNA in situ) PMID:21491542; (TS21, RNA in situ)
- Col16a1: (TS20, RNA in situ)
- Col23a1: (TS21, RNA in situ)
- Tgfbi: (TS21, RNA in situ); (TS20, RNA in situ)
- C4b: (TS21, RNA in situ)
- Pja1: (TS20, RNA in situ)
- Wt1: (TS20, immunohistochemistry) PMID:28818950
- C1qa: (TS20, RNA in situ)
- Gsdmc4: (TS21, RNA in situ)
- Ptn: (TS20, RNA in situ)
- C1qtnf2: (TS20, RNA in situ)
- Maf: (TS21, RNA in situ)
- Fbn2: (TS20, RNA in situ)
- Itgb7: (TS20, RNA in situ)
- Col8a2: (TS21, RNA in situ)
- Gng2: (TS21, RNA in situ)
- P4ha1: (TS20, RNA in situ)
- Trim35: (TS21, RNA in situ)
- Epha4 (Eph receptor A4): (TS21, RNA in situ); (TS21, RNA in situ) PMID:21491542
- Efr3a (EFR3 homolog A): (TS21, RNA in situ)
- Sgcb: (TS20, RNA in situ)
- Upk3a: (TS21, RNA in situ)
- Fbn1: (TS21, RNA in situ)
- Dnajc15: (TS21, RNA in situ)
- Kmt2c: (TS21, RNA in situ) PMID:16459028
- Rhoa: (TS20, RNA in situ) PMID:21491542; (TS20, RNA in situ)
- Nr2f1os: (TS21, RNA in situ)
- Xist: (TS20, RNA in situ)
- Timm9: (TS20, RNA in situ)
- Tgfbr1: (TS21, RNA in situ)
- Acaa1b: (TS21, RNA in situ); (TS21, RNA in situ) PMID:21491542
- Col5a2: (TS20, RNA in situ)
- Col13a1: (TS20, RNA in situ)
- Lix1l: (TS21, RNA in situ)
- Riok2: (TS20, RNA in situ)
- Cltrn: (TS21, RNA in situ)
- Crtap: (TS20, RNA in situ)
- Spry2: (TS21, RNA in situ)
- Gria4: (TS21, RNA in situ)
- Gli2: (TS23, RNA in situ) PMID:33530552
- Ptprz1: (TS20, RNA in situ)
- Iqgap2: (TS21, RNA in situ)
- Psd2: (TS21, RNA in situ); (TS20, RNA in situ)
- Fus: (TS20, RNA in situ)
- Prdm1: (TS21, RNA in situ)
- Adamts5: (TS20, RNA in situ) PMID:21491542; (TS20, RNA in situ)
- Osr2: (TS21, RNA in situ) PMID:21491542; (TS21, RNA in situ)
- Lmcd1: (TS21, RNA in situ)
- Sema5a (sema domain, seven thrombospondin repeats (type 1 and type 1-like), transmembrane domain (TM) and short cytoplasmic domain, (semaphorin) 5A): (TS21, RNA in situ)
- Igfbp2: (TS21, RNA in situ)
- Arl1: (TS20, RNA in situ)
- Apcdd1: (TS21, RNA in situ)
- Paics: (TS20, RNA in situ)
- Nid2: (TS20, RNA in situ)
- Axin2: (TS22, RNA in situ)
- Plppr4: (TS21, RNA in situ)
- Aard (alanine and arginine rich domain containing protein): (TS21, RNA in situ)
- Cpb2: (TS20, RNA in situ); (TS21, RNA in situ)
- Scnn1b (sodium channel, nonvoltage-gated 1 beta): (TS21, RNA in situ)
- Pmaip1: (TS21, RNA in situ); (TS21, RNA in situ) PMID:21491542
- Slc3a1: (TS21, RNA in situ)
- Tmem255a (transmembrane protein 255A): (TS21, RNA in situ)
- Tmem100 (transmembrane protein 100): (TS23, RNA in situ)
- Pdgfra: (TS21, RNA in situ)
- Clp1: (TS20, RNA in situ) PMID:21491542; (TS20, RNA in situ)
- Ccne2: (TS21, RNA in situ) PMID:21491542; (TS21, RNA in situ)
- Carhsp1: (TS20, RNA in situ)
- Ddr2 (discoidin domain receptor family, member 2): (TS21, RNA in situ)
- Wnt5a: (TS21, RNA in situ)
- Aff3: (TS21, RNA in situ)
- Pepd: (TS20, RNA in situ)
- Kdm1a: (TS22, RNA in situ)
- Nebl: (TS21, RNA in situ)
- Ncbp2: (TS20, RNA in situ)
- Lama1: (TS20, RNA in situ); (TS20, RNA in situ) PMID:21491542
- Igdcc3: (TS21, RNA in situ)
- Myl9: (TS21, RNA in situ)
- Mrps23: (TS21, RNA in situ)
- Ddt: (TS21, RNA in situ)
- Mup11: (TS21, RNA in situ)
- Col19a1: (TS21, RNA in situ)
- Nphp1: (TS21, RNA in situ)
- Zfp623: (TS20, RNA in situ)
- Cdh4 (cadherin 4): (TS23, RNA in situ)
- Zeb2: (TS21, RNA in situ)
- S1pr3 (sphingosine-1-phosphate receptor 3): (TS21, RNA in situ)
- Poldip2: (TS20, RNA in situ)
- Loxl1: (TS20, RNA in situ)
- Gpm6b: (TS21, RNA in situ)
- Dact1: (TS21, RNA in situ)
- Csrp1: (TS21, RNA in situ)
- Macrod2: (TS21, RNA in situ)
- Fyttd1: (TS20, RNA in situ)
- Adam19: (TS20, RNA in situ); (TS21, RNA in situ)
- Meis1: (TS20, RNA in situ)
- Limd2: (TS20, RNA in situ)
- Smoc2: (TS21, RNA in situ); (TS21, RNA in situ) PMID:21491542
- Meg3: (TS20, RNA in situ); (TS21, RNA in situ)
- Elovl6: (TS20, RNA in situ)
- Tgfb1i1: (TS21, RNA in situ)
- Lef1: (TS21, RNA in situ)
- Enc1: (TS21, RNA in situ)
- Col6a3: (TS20, RNA in situ)
- Enpep: (TS21, RNA in situ); (TS21, RNA in situ) PMID:21491542
- Pcyox1: (TS20, RNA in situ)
- Cdh11: (TS21, RNA in situ); (TS21, RNA in situ) PMID:21491542
- Ofd1: (TS21, RNA in situ)
- Fam53a (family with sequence similarity 53, member A): (TS20, RNA in situ)
- Man1a2: (TS21, RNA in situ)
- Slco4c1: (TS21, RNA in situ)
- Col14a1: (TS20, RNA in situ)
- Wnt4: (TS20, RNA in situ) PMID:21491542; (TS20, RNA in situ) PMID:17452023; 1 more
- Fktn: (TS20, RNA in situ)
- Rbms2: (TS20, RNA in situ)
- Hoxa10: (TS20, RNA in situ) PMID:21491542; (TS20, RNA in situ)
- 9230110F11Rik: (TS21, RNA in situ)
- Mbtps1: (TS21, RNA in situ)
- Cldn5: (TS21, RNA in situ)
- Fbxo30 (F-box protein 30): (TS20, RNA in situ)
- Kcnj8: (TS21, RNA in situ)
- Cd2ap: (TS21, RNA in situ)
- Reck: (TS21, RNA in situ)
- Ano1: (TS23, RNA in situ); (TS20, RNA in situ); 1 more

Structure: mesonephric mesenchyme of female
Identifier: EMAPA:28914
Parent terms: is a female reproductive system mesenchyme; part of mesonephros of female
